# positive regulation of BMP signaling pathway (GO:0030513)

Organism: Drosophila melanogaster
Source: FlyEnrichr library GO Biological Process 2018
Set type: genes annotated to a Gene Ontology biological process

Genes (10):
- babo (baboon)
- CG14891 (uncharacterized protein)
- CG15056 (uncharacterized protein)
- cv-d (crossveinless d)
- dally (division abnormally delayed)
- lili (lilipod)
- magu (magu)
- Ote (Otefin)
- Pngl (PNGase-like)
- tld (tolloid)
